Organism: Homo sapiens
Source: Gene Ontology annotations
Aspect: biological process
Evidence codes: IEA electronic annotation; IMP mutant phenotype

Genes annotated directly (2):
- BCL11A (BCL11 transcription factor A): involved in, IEA
- OSTN (osteocrin): involved in, IMP PMID:27830782

GO term: negative regulation of dendrite extension
Any process that stops, prevents or reduces the frequency, rate or extent of dendrite extension.
Identifier: GO:1903860
Synonyms: down regulation of dendrite extension; down-regulation of dendrite extension; downregulation of dendrite extension; up regulation of dendrite retraction; up-regulation of dendrite retraction
Parent terms: is a negative regulation of cell growth; is a negative regulation of developmental growth; is a regulation of dendrite extension
Regulates: negatively regulates dendrite extension
